microRNA set: PTPN11
Species: Homo sapiens
Database: miEAA, NPInter mature

microRNAs (53):
hsa-miR-1304-5p, hsa-miR-548g-3p, hsa-miR-561-3p, hsa-miR-548w, hsa-miR-651-5p, hsa-miR-4273, hsa-miR-4307, hsa-miR-548d-3p, hsa-miR-619-3p, hsa-miR-6088, hsa-miR-130b-3p, hsa-miR-516a-3p, hsa-miR-3176, hsa-miR-23a-3p, hsa-miR-187-3p, hsa-miR-3065-3p, hsa-miR-129-2-3p, hsa-miR-589-3p, hsa-miR-4770, hsa-miR-548h-5p, hsa-miR-548j-5p, hsa-miR-548i, hsa-miR-516b-3p, hsa-miR-33a-3p, hsa-miR-101-3p,
hsa-miR-548a-5p, hsa-miR-581, hsa-miR-545-3p, hsa-miR-3163, hsa-miR-23b-3p, hsa-miR-183-3p, hsa-miR-3074-3p, hsa-miR-548c-3p, hsa-miR-449b-3p, hsa-miR-548b-3p, hsa-miR-3188, hsa-miR-143-3p, hsa-miR-559, hsa-miR-670-3p, hsa-miR-582-3p, hsa-miR-409-3p, hsa-miR-548f-3p, hsa-miR-934, hsa-miR-193b-3p, hsa-miR-3120-3p, hsa-miR-603, hsa-miR-3148, hsa-miR-431-3p, hsa-miR-7-2-3p, hsa-miR-7-1-3p,
hsa-miR-3118, hsa-miR-4312, hsa-miR-373-3p
